GO term: cortical endoplasmic reticulum
Species: Macaca mulatta
Database: Gene Ontology annotations
Description: A cortical network of highly dynamic tubules that are juxtaposed to the plasma membrane and undergo ring closure and tubule-branching movements.
Identifier: GO:0032541
Synonyms: cortical ER
Parent terms: is a endoplasmic reticulum tubular network; part of cell cortex
Aspect: cellular component
Evidence codes: IBA biological aspect of ancestor; IEA electronic annotation

Genes annotated directly (4):
- ASPH (aspartate beta-hydroxylase): located in, IEA
- EMD (emerin): colocalizes with, IEA
- C2CD2L (C2CD2 like): located in, IEA
- STIMATE (STIM activating enhancer): is active in, IBA | located in, IEA
